# positive regulation of cytokine production involved in immune response

Organism: Homo sapiens
Source: Gene Ontology annotations
Aspect: biological process
Evidence codes: IBA biological aspect of ancestor; IDA direct assay; IEA electronic annotation; IMP mutant phenotype; ISS sequence or structural similarity; TAS traceable author statement

Any process that activates or increases the frequency, rate, or extent of cytokine production that contributes to an immune response.

Genes annotated directly (19):
- FFAR3 (free fatty acid receptor 3): involved in, ISS
- NOD2 (nucleotide binding oligomerization domain containing 2): involved in, IMP PMID:16260731
- CLEC7A (C-type lectin domain containing 7A): involved in, IBA
- LACC1 (laccase domain multifunctional purine nucleosidase 1): involved in, IDA PMID:28593945
- SPHK2 (sphingosine kinase 2): involved in, ISS; IEA
- INAVA (innate immunity activator): involved in, IMP PMID:28436939
- WNT5A (Wnt family member 5A): involved in, IMP PMID:18174455
- DEFB131A (defensin beta 131A): involved in, IMP (has input IL6; has input IL2; has input IL4) PMID:26649771
- HK1 (hexokinase 1): involved in, IEA
- TNFRSF14 (TNF receptor superfamily member 14): involved in, IBA
- SCIMP (SLP adaptor and CSK interacting membrane protein): involved in, ISS; IEA
- F2RL1 (F2R like trypsin receptor 1): involved in, IDA PMID:11441110
- HTR2A (5-hydroxytryptamine receptor 2A): involved in, IEA
- IRF5 (interferon regulatory factor 5): involved in, IDA (occurs in peripheral blood mononuclear cell; part of cellular response to virus) PMID:29046356
- KIT (KIT proto-oncogene, receptor tyrosine kinase): involved in, IEA
- SLC7A5 (solute carrier family 7 member 5): acts upstream of, TAS (occurs in T cell; has input IFNG; occurs in T cell; has input IL17A; occurs in T cell) PMID:24038088
- FFAR2 (free fatty acid receptor 2): involved in, ISS; IEA
- LAPTM5 (lysosomal protein transmembrane 5): involved in, IEA; ISS PMID:8661146
- TRIM6 (tripartite motif containing 6): involved in, IMP (happens during response to lipopolysaccharide; occurs in dendritic cell, human; has input IFIT2; happens during positive regulation of defense response to virus by host) PMID:24882218

Further genes annotated to more specific terms (50):
IL1R1, HLA-E, TBX21, HLA-G, DENND1B, HLA-F, RAET1G, SLAMF1, KIR2DL4, TNFSF4, NLRP3, SEMA7A, DDX1, TRAF6, IL18R1, DDX21, IL4, TICAM1, MAP3K7, MALT1, SECTM1, CD74, PLCG2, XCL1, IL6,
CD81, ARID5A, RTN4, NR4A3, DHX36, LILRB1, NMU, B2M, SIRT1, CD7, BCL10, CLNK, FZD5, IL18, HLA-A, CD55, TRAF2, RIGI, CD160, IL1B, RSAD2, MIF, CD226, MAVS, PRKCZ

Identifier: GO:0002720
Parent terms: is a positive regulation of cytokine production; is a positive regulation of production of molecular mediator of immune response; is a regulation of cytokine production involved in immune response
Regulates: positively regulates cytokine production involved in immune response
Child terms with annotated genes: positive regulation of T cell cytokine production (27); positive regulation of natural killer cell cytokine production (8); positive regulation of dendritic cell cytokine production (11); positive regulation of myeloid leukocyte cytokine production involved in immune response (19)
